# cerebral edema

Organism: Mus musculus
Source: Mouse Genome Informatics, Mammalian Phenotype annotations of single-gene genotypes

excess accumulation of water in the intra- and/or extracellular spaces of the brain

Genes whose perturbation gives this phenotype (9):
- Srgap3 (SLIT-ROBO Rho GTPase activating protein 3): Srgap3<tm1.1Zi>/Srgap3<tm1.1Zi> PMID:22820399
- Galt (galactose-1-phosphate uridyl transferase): Galt<Gt(E285B04)Wrst>/Galt<Gt(E285B04)Wrst> PMID:24549051
- Mlc1 (megalencephalic leukoencephalopathy with subcortical cysts 1 homolog (human)): Mlc1<tm1.1Vdk>/Mlc1<tm1.1Vdk> PMID:25382142
- Crim1 (cysteine rich transmembrane BMP regulator 1): Crim1<Gt(KST264)Byg>/Crim1<Gt(KST264)Byg> PMID:17106887
- Hmox1 (heme oxygenase 1): Hmox1<tm1Mlee>/Hmox1<tm1Mlee> PMID:19706490
- Hepacam (hepatocyte cell adhesion molecule): Hepacam<tm1Vlcg>/Hepacam<tm1Vlcg> PMID:28695146
- Aqp4 (aquaporin 4): Aqp4<tm1.1Lmno>/Aqp4<tm1.1Lmno> PMID:23277579
- Wbp11 (WW domain binding protein 11): Wbp11<em1Gcha>/Wbp11<+> PMID:33276377
- Slc1a2 (solute carrier family 1 (glial high affinity glutamate transporter), member 2): Slc1a2<tm1Kta>/Slc1a2<tm1Kta> PMID:9180080

Identifier: MP:0011854
Synonyms: brain edema; brain oedema; brain swelling; cerebral oedema; swelling of the brain; wet brain
Parent terms: is a edema; is a abnormal brain morphology
